Organism: Homo sapiens
Source: TransmiR v3, ChIP-seq

Level 1: binding at a predicted promoter (6):
- hsa-mir-10396a
- hsa-mir-3648-2
- hsa-mir-4476
- hsa-mir-4540
- hsa-mir-4726
- hsa-mir-4734

Level 2: binding at a promoter supported by high-throughput data (1):
- hsa-mir-4485

Transcription factor: PHF19 (PHD finger protein 19)
